positive regulation of Wnt signaling pathway, planar cell polarity pathway
Danio rerio, Gene Ontology annotations

Any process that activates or increases the frequency, rate or extent of Wnt signaling pathway, planar cell polarity pathway.

Identifier: GO:2000096
Synonyms: positive regulation of PCP pathway; positive regulation of Wnt receptor signaling pathway, planar cell polarity pathway; positive regulation of Wnt receptor signalling pathway, planar cell polarity pathway; positive regulation of Wnt-activated signaling pathway, planar cell polarity pathway
Parent terms: is a positive regulation of non-canonical Wnt signaling pathway; is a regulation of Wnt signaling pathway, planar cell polarity pathway
Regulates: positively regulates Wnt signaling pathway, planar cell polarity pathway
Aspect: biological process
Evidence codes: IDA direct assay; IMP mutant phenotype

Genes annotated directly (2):
- dvl3a (dishevelled segment polarity protein 3a): involved in, IMP PMID:30080849
- nphp4 (nephronophthisis 4): acts upstream of or within, IDA PMID:21498478
